# TYROBP Causal Network

Organism: Homo sapiens
Source: miEAA, miRPathDB WikiPathways mature

microRNAs (10):
hsa-miR-145-3p, hsa-miR-216b-5p, hsa-miR-299-5p, hsa-miR-3159, hsa-miR-3670, hsa-miR-4713-3p, hsa-miR-638, hsa-miR-6753-3p, hsa-miR-6835-5p, hsa-miR-7107-3p
